Organism: Homo sapiens
Source: Biocyc, Enrichment Map gene sets

Genes (3):
- NAXE (NAD(P)HX epimerase)
- GAPDH (glyceraldehyde-3-phosphate dehydrogenase)
- NAXD (NAD(P)HX dehydratase)

Pathway: NADH repair
Identifier: PWY-6938
